Organism: Homo sapiens
Source: Harmonizome dataset COMPARTMENTS Curated Protein Localization Evidence Scores
Set type: cellular component
Association: protein-cellular component associations by integrating evidence from manual literature curation
Measurement: association by literature curation

Genes (9):
LUZP6, CAPZA2, CAPZA1, CAPZB, CAPG, ADD2, ADD1, CARMIL2, CAPZA3

Gene set: f-actin capping protein complex
A heterodimer consisting of alpha and beta subunits that binds to and caps the barbed ends of actin filaments, thereby regulating the polymerization of actin monomers but not severing actin filaments. (Gene Ontology, GO_0008290)
